Set: gap junction channel activity
Species: Homo sapiens
Database: Harmonizome dataset GO Molecular Function Annotations 2015
Description: A wide pore channel activity that enables a direct cytoplasmic connection from one cell to an adjacent cell. The gap junction can pass large solutes as well as electrical signals between cells. Gap junctions consist of two gap junction hemi-channels, or connexons, one contributed by each membrane through which the gap junction passes. (Gene Ontology, GO_0005243)
Link: http://amigo.geneontology.org/amigo/term/GO:0005243
Set type: molecular function

Genes (11):
GJA1 GJA10 GJA3 GJA5 GJA8 GJB2 GJB3 GJC1 GJC2 GJD2 GJD3
